Organism: Schizosaccharomyces pombe
Source: PomBase single-locus phenotype annotations

Genes whose perturbation gives this phenotype (7):
- rng8 (protein Rng8): rng8delta (deletion, microscopy) PMID:28410370
- acp2 (F-actin-capping protein beta subunit acp2): acp2delta (deletion, microscopy) PMID:31495586
- cdc8 (tropomyosin): cdc8-E104A (amino_acid_mutation, Not assayed or wild type, microscopy) PMID:28410370; cdc8-R121A (amino_acid_mutation, Not assayed or wild type, microscopy) PMID:28410370
- rng9 (protein Rng9): rng9delta (deletion, microscopy) PMID:28410370
- fus1 (formin Fus1): fus1(1-491)-CRY2(olig)-fus1(792-1372) (fusion_or_chimera, Not assayed or wild type, microscopy) PMID:36202103; fus1(1-491)-CRY2(PHR)-fus1(792-1372) (fusion_or_chimera, Not assayed or wild type, microscopy) PMID:36202103; fus1delta (deletion, microscopy) PMID:41855172; 1 more
- myo52 (myosin type V): myo52-AID (fusion_or_chimera, Not assayed or wild type, microscopy) PMID:41335110
- acp1 (F-actin-capping protein alpha subunit): acp1delta (deletion, microscopy) PMID:31495586

Phenotype: decreased protein localization to actin fusion focus
A cell phenotype in which the localization of a protein to the actin fusion focus is decreased.
Identifier: FYPO:0007096
Synonyms: decreased protein localisation to actin fusion focus; reduced protein localization to actin fusion focus
Parent terms: is a abnormal protein localization to shmoo tip; is a abnormal protein localization to actin fusion focus
